Organism: Homo sapiens
Source: TransmiR v3, ChIP-seq

Level 1: binding at a predicted promoter (27):
hsa-mir-12122, hsa-mir-12136, hsa-mir-1227, hsa-mir-1302-10, hsa-mir-1302-3, hsa-mir-153-1, hsa-mir-2467, hsa-mir-26a-1, hsa-mir-3163, hsa-mir-340, hsa-mir-3913-1, hsa-mir-3913-2, hsa-mir-4440, hsa-mir-4441, hsa-mir-4477a, hsa-mir-4485, hsa-mir-4520-2, hsa-mir-4633, hsa-mir-4793, hsa-mir-486-1, hsa-mir-5696, hsa-mir-626, hsa-mir-6752, hsa-mir-6789, hsa-mir-6859-2,
hsa-mir-7-3, hsa-mir-933

Level 2: binding at a promoter supported by high-throughput data (34):
- hsa-mir-5001
- hsa-mir-5094
- hsa-mir-4727
- hsa-mir-1292
- hsa-mir-4438
- hsa-mir-5000
- hsa-mir-1322
- hsa-mir-4503
- hsa-mir-548ar
- hsa-mir-877
- hsa-mir-4644
- hsa-mir-4639
- hsa-mir-4782
- hsa-mir-762
- hsa-mir-591
- hsa-mir-4771-2
- hsa-mir-2909
- hsa-mir-2277
- hsa-mir-4470
- hsa-mir-4774
- hsa-mir-5089
- hsa-mir-3651
- hsa-mir-6812
- hsa-mir-5009
- hsa-mir-578
- hsa-mir-6859-3
- hsa-mir-6844
- hsa-mir-3662
- hsa-mir-1253
- hsa-mir-499a
- hsa-mir-586
- hsa-mir-6512
- hsa-mir-624
- hsa-mir-4515

Transcription factor: ZNF485 (zinc finger protein 485)
